Organism: Homo sapiens
Source: INOH, ConsensusPathDB

Genes (63):
ATF2, CD14, IRAK1, IRAK4, LBP, LY96, MAP2K1, MAP2K2, MAP2K3, MAP2K4, MAP2K5, MAP2K6, MAP2K7, MAP3K7, MAPK11, MAPK12, MAPK13, MAPK14, MYD88, PEDS1, PEDS1-UBE2V1, PSMA1, PSMA2, PSMA3, PSMA4,
PSMA5, PSMA6, PSMA7, PSMB1, PSMB10, PSMB2, PSMB3, PSMB4, PSMB5, PSMB6, PSMB7, PSMB8, PSMB9, PSMC1, PSMC2, PSMC3, PSMC4, PSMC5, PSMD1, PSMD10, PSMD11, PSMD12, PSMD13, PSMD2, PSMD3,
PSMD4, PSMD5, PSMD6, PSMD7, PSMD8, PSMD9, TAB1, TAB2, TLR4, TOLLIP, TRAF6, UBE2N, UBE2V1

Pathway: TLR p38
